Organism: Homo sapiens
Source: Enrichr library Rummagene transcription factors
Set type: gene sets mined from supplementary tables of open-access papers
Resource: https://rummagene.com/

Genes (45):
ATP5F1D, ATP6V0D2, C5, CIP2A, CLYBL, DNMT3A, DPH5, EIF3E, FDXR, HAGHL, HMOX2, LRFN4, LTBP3, MCEE, MLYCD, MRPL15, MRPL40, MRPS26, MRPS34, NCOA7, PEMT, PFAS, PTGES2, PUS7, RUSF1,
SHOX2, SLC33A2, SLCO4C1, SNAPC2, THOC3, TMEM243, TTC19, TUBGCP5, UROS, WDR75, ZHX3, ZMYND19, ZNF367, ZNF420, ZNF786, ZNG1A, ZNG1B, ZNG1C, ZNG1E, ZNG1F

Set: PMC8791942-41398 2021 1766 MOESM7 ESM.xlsx-TD NT LPS Or NT LTA-GeneID IRF6
Study: PMC8791942
